# negative regulation of protein K48-linked deubiquitination

Organism: Homo sapiens
Source: Gene Ontology annotations
Aspect: biological process
Evidence codes: IBA biological aspect of ancestor; IDA direct assay

Any process that stops, prevents or reduces the frequency, rate or extent of protein K48-linked deubiquitination.

Genes annotated directly (2):
- PARK7 (Parkinsonism associated deglycase): involved in, IDA PMID:21097510
- UBXN1 (UBX domain protein 1): involved in, IDA (part of negative regulation of ERAD pathway) PMID:21135095; IBA

Identifier: GO:1903094
Synonyms: down regulation of protein K48-linked deubiquitination; down-regulation of protein K48-linked deubiquitination; downregulation of protein K48-linked deubiquitination
Parent terms: is a negative regulation of protein deubiquitination; is a regulation of protein K48-linked deubiquitination
Regulates: negatively regulates protein K48-linked deubiquitination
